GOMF_METAL_CLUSTER_BINDING
Homo sapiens, MSigDB 2026.2.Hs, GO molecular function

metal cluster binding

Exact source: GO:0051540

Members (54):
BOLA2, XDH, ISCU, UQCRFS1P1, NDUFS7, EXO5, ISCA1, NDUFS1, NTHL1, BOLA2B, POLR3F, PRIM2, TYW1B, RPS3, IREB2, CISD1, SDHB, RSAD1, ISCA2, NUBP1, NFU1, RSAD2, FDX2, MUTYH, NUBPL,
ETFDH, NUBP2, FDX1, METTL17, NDUFS8, GSTP1, FXN, DPH2, CIAPIN1, SLC25A39, RFESD, CDKAL1, TYW1, ACO1, DPH1, AIFM3, AOX1, MOCS1, CISD2, DPYD, NDUFV1, GLRX3, CISD3, RTEL1, LIAS,
ACO2, CDK5RAP1, UQCRFS1, ELP3
